GO term: peptidoglycan catabolic process
Species: Dictyostelium discoideum
Database: Gene Ontology annotations
Description: The chemical reactions and pathways resulting in the breakdown of peptidoglycans, any of a class of glycoconjugates found in bacterial cell walls and consisting of long glycan strands of alternating residues of beta-(1,4) linked N-acetylglucosamine and N-acetylmuramic acid, cross-linked by short peptides.
Identifier: GO:0009253
Synonyms: murein catabolic process; murein catabolism; peptidoglycan breakdown; peptidoglycan catabolism; peptidoglycan degradation
Parent terms: is a peptidoglycan metabolic process; is a glycosaminoglycan catabolic process
Aspect: biological process
Evidence codes: IC inferred by curator; IEA electronic annotation

Genes annotated directly (5):
- alyA (hypothetical protein): acts upstream of or within, IC PMID:15640146
- alyB (hypothetical protein): acts upstream of or within, IC PMID:15640146
- alyC (hypothetical protein): acts upstream of or within, IC PMID:15640146
- alyD-1 (hypothetical protein): acts upstream of or within, IC PMID:15640146
- alyD-2 (hypothetical protein): acts upstream of or within, IC PMID:15640146

Genes annotated directly: involved in, IEA (9):
- DDB_G0276439 (glycoside hydrolase family 25 protein)
- cf50-2 (component of the counting factor complex)
- DDB_G0274291 (glycoside hydrolase family 24 protein)
- DDB_G0274831 (glycoside hydrolase family 24 protein)
- cf50-1 (component of the counting factor complex)
- DDB_G0293566 (glycoside hydrolase family 25 protein)
- DDB_G0293492 (glycoside hydrolase family 25 protein)
- DDB_G0274181 (glycoside hydrolase family 25 protein)
- cf45-1 (component of the counting factor complex)
